Gene set: CHP2
Species: Homo sapiens
Database: Harmonizome dataset Pathway Commons Protein-Protein Interactions
Description: calcineurin-like EF-hand protein 2. This gene product is a small calcium-binding protein that regulates cell pH by controlling plasma membrane-type Na+/H+ exchange activity. This protein shares sequence similarity with calcineurin B and can bind to and stimulate the protein phosphatase activity of calcineurin A (CnA) and functions in the calcineurin/NFAT (nuclear factor of activated T cells) signaling pathway. Another member of the CHP subfamily, Calcineurin B homologous protein 1, is located on Chromosome 15 and is an inhibitor of calcineurin activity and has a genetic phenotype associated with Parkinson's Disease (OMIM:606988). This gene was initially identified as a tumor-associated antigen and was previously referred to as Hepatocellular carcinoma-associated antigen 520. [provided by RefSeq, Jul 2013] (NCBI Entrez Gene Database, 63928)
Link: http://www.ncbi.nlm.nih.gov/gene/63928
Set type: interacting protein
Association: protein-protein associations from low-throughput or high-throughput protein-protein interaction data
Measurement: association by data aggregation

Genes (5):
SLC9A1, SLC9A2, SLC9A3, SLC9A4, SLC9A5
